# T98G

Organism: Homo sapiens
Source: Harmonizome dataset Klijn et al., Nat. Biotechnol., 2015 Cell Line Gene Expression Profiles
Set type: cell line
Association: gene-cell line associations by differential expression of gene across cell lines
Measurement: gene expression by RNA-seq

A immortal human brain-derived cell line cell that has the characteristics: Human cell line derived from glioblastoma multiforme (Caucasian). Hyperpentaploid chromosome count. TKG0471(Deposited from Tohoku Univ.). (Cell Line Ontology, CLO_0050636)

High expression (430):
PLEKHA3, PHRF1, KIF20A, BARD1, LOC645513, PDE5A, KIF7, KIF2C, PLK1, GTSE1, TMEM240, FKBP7, LMF2, RANGAP1, SLC19A1, TNS3, CDC20, B4GALT2, NCAPH2, RFLNB, ZNF488, AGPS, MAP3K14, GFER, TOE1,
IFITM10, ANLN, CHMP6, BIRC2, ADM, MAP3K14-AS1, SACK1D, RRP7A, LRRC74BNL, TSSC4, MATCAP2, HJURP, NR2F1, SUSD2, MTSS2, TEF, MUL1, UACA, EPHA4, CHID1, TLE4, TNPO1, MYLK-AS1, PPP6R2, DMAP1,
RIC8A, TMCO4, RNH1, CENPB, C1R, MYLK, SLC4A7, PRC1-AS1, PIMREG, TRMU, MTCL2, LRRC41, SCARF2, TPX2, WDR4, SOCS5, GALNS, PRC1, CCHCR1, ASXL1, CCDC85B, TBC1D22A, P3H1, WNT5B, MAP3K20,
BIRC5, CERK, MRPL28, LOC644762, KIF4A, LOXL2, EFEMP2, ANKFY1, NEXN-AS1, TEX28, RASL11A, PRAG1, PRSS23, FBXL16, PCNT, HHIPL2, ANKIB1, PLK2, HRAS, AURKA, SNAPC2, LOC100130172, RRP7BP, PIGQ, CCDC80,
CRISPLD2, LNPK, COPS8, MRC2, EPHX1, CCNB1, CACNA1C, NFE2L2, TRAM2, PTDSS2, SMAD3, MYO18A, MAP3K20-AS1, RTL8B, DBF4B, PRR11, NDST1, ADISSP, COL18A1, ADCY9, CD151, GNA12, EIF2B3, LOC100507156, LOC642852,
NEXN, KIF4B, CDCA3, TGFB2, GPR39, NSFL1C, PSMD13, MAVS, TSPAN4, LACTB, TNRC6A, TEDC2, DEAF1, MIR3661, WRAP53, KIF18B, CTU2, MDGA1, SH3BP4, CDC25C, NOL12, THAP7-AS1, APOBEC3B, IRS1, HCN2,
AMIGO3, CSF1, CAP2, LYPD1, LOC100289092, TSPAN17, SNX21, NMT2, CENPI, CBR3, ROBO3, RARB, TALDO1, STIL, NRF1, RHBDL3, FZD2, STAB2, POFUT2, CD44, ABHD12, AP2A2, LOC100506518, TMEM158, OGFR,
YWHAH-AS1, ERI3, LOC100128105, PRKRA, TPM2, LMNB2, TMEM109, MIR658, ZC3H7B, SMAD6, CD2BP2, IPO13, PROSER3, SHROOM1, HMBS, COL6A2, LINC01311, FZD7, P2RX6, ELL2, GALNT7, POTEJ, GZF1, MAST2, HARS2,
BCAR1, NEK10, CENPE, KIFC3, RRBP1, SBF1, CDCA2, APOBEC3A, LAMB1, GAS2L1, TEX261, SERHL, LOC644936, ANKRD54, ARL6IP1, TACC1, ATOH8, NXN, MAP7D3, COL7A1, SSR4P1, SP3, BET1L, DGKD, USB1,
HMMR, ICOSLG, COL5A1, KIFC1, MIRLET7BHG, SPRYD7, EBNA1BP2, DEPDC1, IFT25, ARHGAP33, ZNF771, LOC90834, SNORA10, MIR877, FREY1, CCDC86, GNA11, POP1, CEP131, ARHGAP17, TGFB1I1, MUTYH, SLC12A8, RALY, URB1,
AFAP1L1, CDC42EP1, FAM13B, SPAG5, OVCA2, COL6A1, HACD1, POTEI, PTGR1, ROM1, ANKS3, GANAB, RAD54L, MAPK11, ABCC1, CEP41, TEKT4P2, PRPS1, SLIT2, B4GALT7, KANK1, LOC143666, RRP9, ALG12, ZNF699,
RAB41, HNRNPA3, STMN3, ADARB1, PFKL, TBXAS1, CCNF, PSMC3, AP5S1, TSR3, COG4, MED8, MIR4687, CHKB-DT, MSRA, B4GALNT1, MMP19, RNF166, TREX1, CENPM, SYDE1, CROT, LAS1L, CFAP410, MIR636,
TBC1D2, NCLN, RBM45, CDC42EP3, PSMD1, NEDD4, SEPTIN5, FER1L5, DNPEP, ENG, ISOC2, CPAP, KCTD17, POC1A, COPZ2, RNF40, ZNF500, SZT2, SLC22A4, EME1, PANX2, MIR4746, SRXN1, WFDC21P, LOC145694,
PSRC1, COPRS, GATD1, CAV1, TMEM59L, RGMB-AS1, WBP4, CAVIN1, GSDMD, THBS1, PRSS53, NEIL3, SEPT5-GP1BB, PPME1, OLA1, SNORD55, KIF23, FLNA, CHLSN, TIMM10, SYNPO, CEND1, EIF5AL1, LRRC17, POMGNT1,
NPB, PNPLA2, SOCS3, FBF1, SLC38A12, FOSL1, PMM1, LCAT, GPR176, CNTF, THOP1, TBL3, PHLPP2, HFE, DPYSL3, RAB3IL1, PKD2L2, SHPK, MIR324, NT5DC3, CIP2A, TK1, PES1, LOC100506136, FRY,
MIR1825, KLHL21, ZNF629, PTTG1, MGAT5B, TGFBI, ZNF319, KATNAL1, OPN1SW, MRPL37, C21orf58, DYNLT2, INCENP, HNRNPA3P1, CKAP4, TIGD5, BRD8, EBF4, TCF7, SNORD14E, DBNL, PDZD4, POFUT1, BCYRN1, ALG1,
IGFBP3, NKX3-1, NPR2, C1S, SCML1, RPS15AP10, ARFRP1, EMD, CCNQ, RPGRIP1L, CHRNA10, CTSW, VAMP5, ST3GAL3, MOB3C, C3orf18, CUTA, CKAP2, R3HCC1, CCZ1B, IKBKG, AKIP1, TIGD6, RTCB, UROD,
DLX2, LOC100289230, SNORA5C, DLG4, CNN3

Low expression (594):
MISO1, TCF7L2, EML2, LYSMD4, MOAP1, CDKN2C, LOC283788, CDIN1, SDR39U1, EML2-AS1, LOC286190, FAF1, LOC389906, PLD6, FAM241A, KLHL28, PPM1A, TMEM254, STK38L, EMILIN3, GPD1, ZBTB25, TCF12, NIPSNAP1, ECHDC2,
HTATIP2, MYOM1, SLC12A6, SLC4A9, MCIDAS, NDUFV3, ITPK1, EYS, COL9A2, ESCO1, USP9X, LACTB2, CATSPERG, KASH5, ADCY4, KLHDC2, AREL1, SRP54, TMEM260, ZDHHC21, TRAPPC6B, ARMC8, EIF5A2, AQP1, ZNF518A,
LYSET, SNORD89, RAB3IP, LOC100134091, LPIN3, PTPN3, DNPH1, PGF, HSD17B12, LINC02901, ARID4A, NAA30, TMEM254-AS1, RABGGTA, SUPT7L, AP5M1, TMEM144, FHIT, CPEB3, RPL36AL, LOC642236, NRDE2, STK26, MYO7A, CHURC1-FNTB,
DMC1, FABP5, MAST4, QNG1, MAX, TMEM216, LOC100507258, RHBDD1, RN7SK, TNFRSF10A-DT, PTER, LINC02210, KDM6A, EAPP, GPR160, ZNF410, WNT2B, CFAP20DC, PPP4R3A, RDH13, ZP3, MIS18BP1, CMTM7, RAB2B, ERICH6,
RINL, STXBP2, MED6, TMED10, LOC399815, GSKIP, MIA2, YIPF4, PSEN1, FBXL4, FRG1BP, CUTALP, LAMP3, PRORP, TMCC3, DICER1, C6orf163, MFAP3L, LRRC8B, RNF32-DT, TMEM168, ADM2, HSPA2, ATXN3, ARAP2,
HINT3, ZFYVE26, RAB3D, PHF8, POLN, NETO2, SPPL3, RNF41, GTF3C3, SOCS4, FBXO34, DLST, SEPSECS, LYG1, CERS6, KLHL3, MPZL3, VIPAS39, PIK3IP1, SPRED2, MRPL45P2, RCHY1, TSTD1, FCER1G, GPR179,
NUMB, OFD1, ELOVL7, LRRC37A6P, TMEM242, ACTRT3, BAZ2A, RAG1, DAAM1, CRHR1, NMRK1, PPIEL, FUNDC1, ABITRAM, CIPC, KHNYN, DORIP1, PSMA3-AS1, CMA1, STX7, PIP4P1, ZNF562, PAPOLA, TTC5, ERG28,
SMPDL3B, DNAAF2, ZNF233, ZNF876P, PUM2, SLC39A9, PIERCE2, H4C16, PFKFB1, STPG1, SERPINB1, RBAKDN, SAV1, MAPK1IP1L, LOC100506321, ANGEL1, NUDT14, GMPR2, TNIK, CNFN, MED12L, HEATR5B, FAM24B-CUZD1, EXD2, MACROD2,
AFTPH, RUNDC3A, DNAH14, WDSUB1, TOX4, NFIA, NDUFB1, RASL11B, RRAGD, ATG14, DYRK2, ERMP1, ATP8B5P, ACTR6, ATP2A3, SHISAL2B, SNHG8, CYP51A1, GASK1B, RNF149, BAZ2B, RAB38, DNAH7, RGS16, USP53,
ARF2P, CDRT4, PDCD4, TMCC1, N4BP3, ZNF641, AKAP3, ENTPD5, CAPN3, SLC4A1AP, ADGRG6, ARL9, RALGAPA1, YEATS4, PLCH1, CTC1, PDLIM1, BAG5, SLC10A5, TTC27, SLC15A2, CALM1, PRXL2A, EXOC5, AGTPBP1,
FAM135A, LOC100288846, GOLGA5, ASCC1, LTA4H, LOC286367, ZNF268, TEX9, RNF10, FKBP3, SDHAF3, LOC100049716, DUSP2, SENP6, TM2D3, DRC12, XKR9, LRRC57, JAK3, MYCL, BAIAP2L2, ZHX2, TMEM238, STRN3, RPS29,
PTRHD1, RSPH1, TAS2R5, ZNF664, ZNF121, RHOV, SNX6, PSMD5, MARK3, RAB4A, FGD4, TMTC2, INO80D, FAHD2B, PLEKHH1, SPAST, TLE3, ATP5MJ, SNX10, DPY30, RCOR1, TINF2, SVIL, PCCB, MOB3B,
WARS1, LOC728613, SDHAP3, CACUL1, TAFAZZIN, TYW5, H2AC12, SLC30A1, CEACAM1, SNORD21, JUP, TPD52L1, SLC44A1, TMEM232, TMEM135, IGDCC4, HOOK2, MT-TC, ISCU, ZFYVE1, ECT2L, WDR89, NEMF, EFCAB13, GCH1,
TESMIN, CTSC, ZNF571-AS1, ZBTB6, FNTB, SLC17A5, RHOU, RDH11, SLC16A8, MXD1, LAMA5, TMEM52, CHURC1, ABCD4, NOP10, CAMKMT, VPS33A, CHMP4A, AASDH, FIGNL1, MMP11, ERCC6, VPS29, CCDC148, RPRD1A,
MT-TY, GRIN2D, SUGT1P3, AMIGO1, ISCA2, SDHAF4, ROCK1P1, NIPAL2, RPGRIP1, PPP1CB, NHLRC2, AFF1, HEATR5A, ZNF10, MAML3, PROX2, GSTZ1, SLC39A4, ACTR10, ANKRD6, UBE2D4, KLHL24, NGDN, LINC01816, TMC6,
ARF6, DUSP16, AP1AR, OST4, ZNF740, SAMD13, SCFD1, SF3B6, MFAP2, SMIM30, DDX24, NUP210, POFUT3, RNF207, PARD3, ICA1, SLC19A2, CCDC120, PADI2, SYNJ2BP-COX16, GAREM2, ZNF33A, ARHGEF3, ATP6V1G1, THTPA,
JMY, RAPGEF5, IFT43, PNRC1, PRR5-ARHGAP8, HOXA5, H2BC12, LINC01588, OXA1L, NIPAL1, ADCK1, ZNF638, EXPH5, CBLN3, TES, CCDC125, MLLT10, CFLAR, MAPK15, SRCIN1, GSTA4, PLPP6, RAB11FIP1, ZNF41, MTHFR,
PRKCH, TGFB3, TOGARAM2, SEL1L, NSMCE4A, COX16, RFK, RMND5A, SLC25A4, SUMO1, RAB9A, ORC2, TMEM220, ZNF718, APEX1, ATXN7L3B, METTL25, DCAF5, CCNB1IP1, ZFYVE21, MED28, RPS6KL1, TTLL13, ATE1, UBN2,
KCNMB3, ANAPC16, TVP23C-CDRT4, FAM162A, MMAA, PIWIL4, RAB10, RNU2-1, MARCHF8, PDIA5, NEDD8-MDP1, VPS54, EIF1B, NOXA1, NEDD8, ZNF770, ITSN2, PPA1, CNIH1, GPM6B, RNU2-2, PRSS12, CHMP2B, JUND, SPATA7,
CYSTM1, IPO8, UNC50, SACK1H, GLIDR, ABI1, MYO1D, SERPINI1, PRDX5, HAUS4, ZCCHC8, SPTLC2, LIN52, C10orf95-AS1, ZNF140, MYO1B, MBP, SHOC2, CLCN3, SEC16B, SF3B1, MIR4680, LOC100506674, SPHAR, SNURF,
CPSF2, GCA, ADNP, TSPAN13, ACAD11, SLC39A10, STYX, SORL1, PARP2, SNRPN, LINC03040, TVP23C, TIAL1, UBE2E2, C14orf119, ARG2, UBAP1L, TNKS2, FMO5, SLC35A1, GPER1, CFLAR-AS1, PODXL2, NT5C1B-RDH14, TNFRSF10A,
TM7SF2, FGD3, C9orf43, ALKBH1, DDX3X, ZNF146, SMIM8, ZDHHC11, CCNK, STPG3, ATOSA, RPPH1, GATM, PICK1, F11R, UBE2K, TLL2, PPP2R5C, BICDL1, MPP7, TPK1, SUPT16H, RBM23, SLC18B1, MUC20,
CHDH, STAT4, NFXL1, NAB1, APOC1, PPP1R13B, TMEM117, CCDC28A, OSBP2, CRIPT, DHRS7, FIG4, AGMAT, GPHN, CHD8, GALNT6, CAMSAP3, SLC37A1, SMAP1, BORCS7, DSG2, PLEKHM3, OCIAD1, ARHGAP5-AS1, ESR2,
FBXW4, CNOT11, C9orf78, MXI1, CHST6, TSTD3P, FCHO1, TOGARAM1, ERH, ASNS, IBTK, ZNF620, DENND2D, COMMD3, RDH14, PHF3, GRSF1, SUDS3, YPEL2
